Organism: Mus musculus
Source: TransmiR v3, ChIP-seq

Level 1: binding at a predicted promoter (139):
- mmu-mir-23b
- mmu-mir-6546
- mmu-mir-15a
- mmu-mir-184
- mmu-mir-6995
- mmu-mir-9-2
- mmu-mir-1192
- mmu-mir-151
- mmu-mir-3473d
- mmu-mir-6927
- mmu-mir-7657
- mmu-mir-3057
- mmu-mir-343
- mmu-mir-672
- mmu-mir-26b
- mmu-mir-10b
- mmu-mir-1897
- mmu-mir-16-1
- mmu-mir-3089
- mmu-mir-3063
- mmu-mir-1901
- mmu-mir-219a-1
- mmu-mir-3074-1
- mmu-mir-6999
- mmu-mir-7075
- mmu-mir-150
- mmu-mir-1941
- mmu-mir-6904
- mmu-mir-10a
- mmu-let-7g
- mmu-mir-6405
- mmu-mir-6977
- mmu-mir-8093
- mmu-mir-688
- mmu-mir-6961
- mmu-mir-188
- mmu-mir-381
- mmu-mir-26a-2
- mmu-mir-7578
- mmu-mir-6997
- mmu-mir-7236
- mmu-mir-187
- mmu-mir-700
- mmu-mir-3075
- mmu-mir-615
- mmu-mir-7118
- mmu-mir-3473e
- mmu-mir-6402
- mmu-mir-6935
- mmu-mir-7687
- mmu-mir-1942
- mmu-mir-1900
- mmu-mir-6973b
- mmu-mir-3082
- mmu-mir-1936
- mmu-mir-6951
- mmu-mir-7220
- mmu-mir-6952
- mmu-mir-7087
- mmu-mir-3076
- mmu-mir-7653
- mmu-mir-692-2
- mmu-mir-7047
- mmu-mir-546
- mmu-mir-7655
- mmu-mir-532
- mmu-mir-107
- mmu-mir-6921
- mmu-mir-3965
- mmu-mir-330
- mmu-mir-6926
- mmu-mir-205
- mmu-mir-544
- mmu-mir-200b
- mmu-mir-3083b
- mmu-mir-675
- mmu-mir-1938
- mmu-mir-3058
- mmu-mir-6398
- mmu-mir-7671
- mmu-mir-3569
- mmu-mir-3108
- mmu-mir-759
- mmu-mir-7669
- mmu-mir-1195
- mmu-mir-539
- mmu-mir-96
- mmu-mir-6982
- mmu-mir-5112
- mmu-mir-212
- mmu-mir-182
- mmu-mir-1948
- mmu-mir-27b
- mmu-mir-200a
- mmu-mir-6922
- mmu-mir-1231
- mmu-mir-7014
- mmu-mir-429
- mmu-mir-183
- mmu-mir-760
- mmu-mir-196b
- mmu-mir-24-1
- mmu-mir-500
- mmu-mir-6964
- mmu-mir-8120
- mmu-mir-3064
- mmu-mir-1191b
- mmu-mir-203b
- mmu-mir-5098
- mmu-mir-1199
- mmu-mir-7227
- mmu-mir-6988
- mmu-mir-501
- mmu-mir-362
- mmu-mir-5119
- mmu-mir-1949
- mmu-mir-486a
- mmu-mir-6896
- mmu-mir-12182
- mmu-mir-7231
- mmu-mir-132
- mmu-mir-5124a
- mmu-mir-211
- mmu-mir-7051
- mmu-mir-3095
- mmu-mir-185
- mmu-mir-7003
- mmu-mir-101c
- mmu-mir-6392
- mmu-mir-12191
- mmu-mir-487b
- mmu-mir-6385
- mmu-mir-8116
- mmu-mir-219c
- mmu-mir-1928
- mmu-mir-6990
- mmu-mir-3079
- mmu-mir-3099
- mmu-mir-12197

Level 2: binding at a promoter supported by high-throughput data (60):
mmu-mir-135b, mmu-mir-186, mmu-mir-191, mmu-mir-1929, mmu-mir-193a, mmu-mir-1958, mmu-mir-1960, mmu-mir-203, mmu-mir-2137, mmu-mir-2139, mmu-mir-22, mmu-mir-302a, mmu-mir-302b, mmu-mir-302c, mmu-mir-302d, mmu-mir-3061, mmu-mir-3062, mmu-mir-3068, mmu-mir-3091, mmu-mir-3094, mmu-mir-30a, mmu-mir-30c-2, mmu-mir-31, mmu-mir-3112, mmu-mir-320,
mmu-mir-339, mmu-mir-3473g, mmu-mir-367, mmu-mir-3967, mmu-mir-3971, mmu-mir-425, mmu-mir-5100, mmu-mir-5106, mmu-mir-5116, mmu-mir-5123, mmu-mir-5134, mmu-mir-5622, mmu-mir-6391, mmu-mir-6407, mmu-mir-678, mmu-mir-6903, mmu-mir-6905, mmu-mir-6930, mmu-mir-6960, mmu-mir-6963, mmu-mir-6965, mmu-mir-6979, mmu-mir-7005, mmu-mir-7020, mmu-mir-7022,
mmu-mir-7026, mmu-mir-7034, mmu-mir-704, mmu-mir-7050, mmu-mir-7063, mmu-mir-7065, mmu-mir-7088, mmu-mir-7668, mmu-mir-7674, mmu-mir-92b

Transcription factor: Tfcp2l1 (transcription factor CP2-like 1)
